Relations of Homo sapiens XRCC2 in MSigDB transcription factor motif sets, through Pathway Commons

XRCC2 has its expression controlled by E4F1; LEF1.